Organism: Mus musculus
Source: Gene Ontology annotations
Aspect: biological process
Evidence codes: IBA biological aspect of ancestor; IEA electronic annotation; IMP mutant phenotype; ISO sequence orthology; ISS sequence or structural similarity

Genes annotated directly (8):
- Ache (acetylcholinesterase): acts upstream of or within, IMP PMID:14645660
- Chmp5 (charged multivesicular body protein 5): acts upstream of or within, IMP PMID:16567502
- Gria1: involved in, ISO
- Gria2: involved in, ISO
- Gria3: involved in, ISO
- Kif16b (kinesin family member 16B): involved in, ISS; ISO
- Lamtor1 (late endosomal/lysosomal adaptor, MAPK and MTOR activator 1): involved in, IMP PMID:19177150; IEA; IBA
- Tbc1d16 (TBC1 domain family, member 16): involved in, ISS; ISO

Further genes annotated to more specific terms (22):
- Snca (synuclein, alpha)
- Scrib (scribbled planar cell polarity)
- Pcsk9 (proprotein convertase subtilisin/kexin type 9)
- Inpp5f (inositol polyphosphate-5-phosphatase F)
- Psen1 (presenilin 1)
- Trat1
- Optn (optineurin)
- Eps15 (EGFR pathway substrate 15)
- Agtr1a
- Ldlr
- Arap1 (ArfGAP with RhoGAP domain, ankyrin repeat and PH domain 1)
- Anxa2 (annexin A2)
- Ece1 (endothelin converting enzyme 1)
- Nsg1 (neuron specific gene family member 1)
- Ap1ar (adaptor-related protein complex 1 associated regulatory protein)
- Popdc1 (popeye domain cAMP effector 1)
- Nsf (N-ethylmaleimide sensitive fusion protein)
- Rab29 (RAB29, member RAS oncogene family)
- Vamp3 (vesicle-associated membrane protein 3)
- Ramp3
- Dab2 (disabled 2, mitogen-responsive phosphoprotein)
- Psen2 (presenilin 2)

GO term: regulation of receptor recycling
Any process that modulates the frequency, rate, or extent of receptor recycling.
Identifier: GO:0001919
Parent terms: is a regulation of signaling; is a regulation of macromolecule metabolic process
Regulates: regulates receptor recycling
Child terms with annotated genes: negative regulation of receptor recycling (5); positive regulation of receptor recycling (17)
